Disease: spondylometaepiphyseal dysplasia, short limb-hand type
Species: Xenopus tropicalis
Database: Alliance of Genome Resources disease annotations
Description: A spondyloepimetaphyseal dysplasia characterized by short stature, short limbs and hands, and typical radiological features which include platyspondyly, metaphyseal, and epiphyseal involvement, short tubular bones of the limbs, and abnormal calcification of cartilage that has material basis in homozygous or compound heterozygous mutation in the DDR2 gene on chromosome 1q23.3.
Identifier: DOID:0112196
Synonyms: SMED, Short Limb-Abnormal Calcification Type; SMED, short limb-hand type; SMED-SL; SMED-SL/AC; SMED type 2; SMED Type II
Parent terms: is a autosomal recessive disease; is a spondyloepimetaphyseal dysplasia; is a Dwarfism
Evidence codes: IEA electronic annotation

Associated genes (1):
- ddr2 (discoidin domain receptor tyrosine kinase 2): implicated via orthology, IEA based on DDR2 (Hsa)
